cell septum assembly
Pseudomonas aeruginosa PAO1, Gene Ontology annotations

The assembly and arrangement of a cellular component that is composed of peptidoglycan and often chitin in addition to other materials and usually forms perpendicular to the long axis of a cell or hypha. It grows centripetally from the cell wall to the center of the cell and often functions in the compartmentalization of a cell into two daughter cells.

Identifier: GO:0090529
Synonyms: cell septum assembly involved in cell cycle cytokinesis
Parent terms: is a cellular component assembly; is a cytokinetic process
Child terms with annotated genes: division septum assembly (5)
Aspect: biological process
Evidence codes: IEA electronic annotation

Genes annotated directly: involved in, IEA (5):
ftsQ PA5492 ftsZ minC zipA

Further genes annotated to more specific terms (2):
minE PA5227
